# NCOA3

Organism: Homo sapiens
Source: Harmonizome dataset Pathway Commons Protein-Protein Interactions
Set type: interacting protein
Association: protein-protein associations from low-throughput or high-throughput protein-protein interaction data
Measurement: association by data aggregation

nuclear receptor coactivator 3. The protein encoded by this gene is a nuclear receptor coactivator that interacts with nuclear hormone receptors to enhance their transcriptional activator functions. The encoded protein has histone acetyltransferase activity and recruits p300/CBP-associated factor and CREB binding protein as part of a multisubunit coactivation complex. This protein is initially found in the cytoplasm but is translocated into the nucleus upon phosphorylation. Several transcript variants encoding different isoforms have been found for this gene. In addition, a polymorphic repeat region is found in the C-terminus of the encoded protein. [provided by RefSeq, Mar 2010] (NCBI Entrez Gene Database, 8202)

Genes (536):
DBN1, SYNGAP1, HSPA1B, PRKACA, BAIAP2L1, DDX17, LYAR, GNL2, SMARCA5, TBP, PRDX3, ZFR, ACTN3, SRSF5, NR0B2, SPAST, CDC16, APOC2, MMP16, SORBS3, MYBBP1A, LRRC1, RFC1, RBM43, ABCC5,
RPS9, KRT1, KRT9, KCNMA1, MRPS17, MRPL44, TCOF1, NPHS1, ITIH1, MIDEAS, F7, HR, SLC25A13, BABAM2, GTF3C2, LAMB1, DCD, HSPA6, AP4E1, UTP14A, SMC1A, PSMA3, SPOUT1, CNTRL, PEG3,
ETS2, DERL1, SPTBN2, DNTTIP1, ESR1, MED23, LAS1L, RPL29, TTN, TRAPPC11, NKRF, GOLGA3, HSPA8, H2BC12L, NEBL, PGR, CSE1L, PREPL, PBRM1, SPRR1B, NFKB1, CDKN3, GNB3, LONP1, SLC1A2,
SF1, ESRRB, RPL7A, SF3B3, RPL18A, PDE4B, TTPAL, TTC21B, RFX1, PPRC1, RPF2, MLLT1, CDK1, PWP1, DGKG, CFB, SACS, MED16, CHUK, PSMC5, NR2F1, PPBP, MORC2, FOS, STAT6,
CGN, RARG, AP2A1, DCTN6, ACTR3, MED30, EXOSC4, PURB, VPS41, GRIP1, WDR18, CSNK1E, FN1, PRPH, RANBP3, SPATA31A7, QTRT2, GFAP, COPB2, CSNK1D, SMTN, PCED1B, RBM28, ITGB5, PLA2G7,
KANK2, F2, APOE, FGA, RPS17, PTCD3, POLR1E, LYZ, DDX5, CHM, LAD1, PPARA, CPSF6, SND1, SLC1A5, RRBP1, RPS4X, HNRNPH2, SRSF2, LAT, PDZRN4, TLN2, EIF3E, MED13, KHDRBS1,
CCDC106, PRMT1, PELP1, MRPS9, RACK1, CARM1, RPS4Y1, E2F1, KRT6A, BRD8, FLNC, TRIM24, CTNNB1, HNRNPCL1, GRAP2, FXR2, GABBR1, FMR1, TRIM21, JARID2, MYLK3, SERPING1, DDX41, CDC45, ZSWIM9,
PRSS3P2, RBM14, RPL13AP3, APOA4, VDR, RPS6, PSMB9, ATAD2, RPS3, RYR2, DDB1, PSME3, FLNB, ADRA1B, PRRC2C, PSMD12, GTF2B, NPAS2, NCOR1, NFATC3, TP53BP1, PRKRA, MYH4, EPB41L5, MRPS6,
UBN1, MED27, RXRB, MKI67, PIK3R4, CST3, RRP1, CWC27, NR3C1, PRSS3, MRPS22, HNF4A, HCFC1, KIAA0232, RPL36, EEF1A2, SUFU, IKBKB, NR1H2, EPS15L1, GJC2, PLAG1, IGDCC4, NRIP1, UBR3,
MTA2, PRKCZ, ETF1, LDB3, EIF2A, IGHG1, GTF3C4, PABPC1L, GSPT1, FIP1L1, PRPF31, RPL32, PURA, RESF1, LRRC59, RPL3L, CAMTA1, CRB1, NUP205, CACNA1I, SENP3, BCLAF1, AGA, MRPS21, RLF,
SHROOM3, ASB2, RBMXL2, NCOR2, ACAD11, PRR11, ETS1, RIMS2, IL25, GSN, POM121, HP, ACTN1, RFC2, GCC2, STAU1, GIGYF1, MAPK1, RXRA, CPT1A, SERBP1, VMAC, DMD, DOK6, TSC22D1,
WNK4, PROSER2, ABL1, MRPS31, MAPK8, NCBP1, RBM25, ATG2A, MED12, TOGARAM1, GOLGA4, CLCA2, ARG1, THOC6, TTR, OR2T6, KRT16, BAZ1A, RTCB, RRP1B, RPS20, CLCF1, CEP44, SMARCC2, MRPS2,
DDX39A, RPS24, TEX10, PABPC5, SCAF1, ZFP91, IQCK, RPS16, HBA2, RPS13, AKAP8, MED14, MYO1C, ESR2, MED1, MED4, EXOSC10, FLG, GTF3C5, RPL17, PF4V1, SLA2, PTEN, MED24, EDC4,
MYO1D, KAT2B, MAPK6, RFC4, NOP56, NCOA2, SMN2, MYL6, PKP3, TAF15, GNL3, PHC3, MYLK2, SSR1, CROT, SPTA1, ANKFY1, EXOC6, MYH13, PCDH1, AR, H4C6, BMP7, PRKDC, UBC,
NLRC4, SMAD2, RALY, EP300, BRCA1, SCN1A, PPARG, ZNF638, ZNHIT3, SRRM2, PIN1, OR8D2, ZNF292, NEFH, RMDN3, PRDX4, ATM, RPL23A, ANXA2, MRTFB, PALB2, SURF6, SMARCE1, STK31, ANAPC5,
CREBBP, RPL7, ARPC2, KATNAL2, DDX3X, BMP6, RPLP0, RPLP0P6, NR5A2, GTF3C1, AKAP9, SF3A1, C4A, CDC5L, DAP3, KRI1, THRB, DICER1, RBM10, RPS18, ETV1, NR1H3, MIA2, HCFC2, MRPL45,
GSK3B, ACTB, RPS7, RRP12, NBPF8, GARIN5B, APOC1, HPX, ZNF232, APOA1, RPL23, KRT5, KRT14, ZNF512B, CFD, MYH7, ZC3H18, MYH14, RPL36AL, H3-4, MYOCD, UBE3A, ESRRA, MMS19, FAM120A,
FTSJ3, ATAD3C, TIAM1, HEATR4, IKBKG, DLGAP4, MYH7B, RPS11, RARB, MED17, CWC15, WDR62, AHSG, APOC3, VIM, UBA52, DDX50, MAPK14, EFTUD2, TPR, NR1I2, MYL4, SETX, NR4A1, YWHAH,
SLC9A8, NKX2-1, SLC7A6, SMAD3, SEMG2, APOA2, THRA, CFH, ACTA1, ST13, IGKC, MRPS5, BICD1, LIMA1, GTF3C3, SUMO1, RARA, CHKB, HP1BP3, MRPS15, SH3BP5, CCAR1, MRPS27, ACSM2B, PLA2G4F,
CNN1, RPS25, RPS26, ITGA2, PSMD1, MYO3B, MAK, KLK3, CDCP1, RPS27L, LARP1, NOLC1, KRT6B, PTPN23, TP53, ANKRD11, YWHAQ, RPL10A, AMPD3, MRPS35, FBXW7, MRTFA, PES1, AP1M1, GCN1,
PABPC3, PIP, ELAVL1, HTATSF1, THRAP3, CUL3, SCN5A, SIN3A, COPG2, RELA, GTPBP4, SPOP, ZC3HAV1, CLASP2, OBSL1, H1-2, CCND1, KRT13, MYH9, JUN, OR3A2, ARNT2, NAT10, SIPA1L2, RBX1,
ALB, SGO2, CNOT1, RANBP2, NCOA1, LACTB, RBM47, COIL, KRT10, CTTN, CABLES1

Link: http://www.ncbi.nlm.nih.gov/gene/8202
